# LCK (LCK proto-oncogene, Src family tyrosine kinase)

Organism: Homo sapiens
Source: KEA3, HIPPIE library
Content: binding partners from HIPPIE

Interacting proteins (180):
BAG6, SOS1, PTPRK, LCP2, TRAT1, STAT1, PRKCA, VAV1, PTPN22, THY1, SHC1, SRC, MED25, BCL3, WAS, SOCS1, DOK1, AJUBA, TRPV4, MS4A1, DOK2, PECAM1, SYK, PTPN6, ESR1,
CD48, ACTB, FASLG, FLT3, PTPRC, IKBKG, PIK3R1, PAG1, IL2RB, JAK2, GRAP2, PTPRG, ADAM15, MUC1, CDKAL1, CSF3R, SOCS2, CBLC, PRKCZ, SH2B3, ESR2, PRKCD, CD55, CDC25C, FYN,
HSP90AB1, ITK, CDC42, UBE3A, SMAD2, MAPK1, AR, PLD2, MED28, CD4, TUB, PTPRH, PLCG1, EPHA7, ARHGAP17, JAK3, HEXIM1, CTNND1, SH2D2A, CTLA4, DLG1, CTNND2, CISH, CD44, IFNAR1,
RASA1, PAK2, CD2, SMAD3, LZTS2, NOTCH1, PTPRZ1, SH3KBP1, CXCR4, SIT1, KIT, DAPP1, ZAP70, NFKBIA, FAS, CSF2RB, PLCG2, PTPRM, STAT5A, NR3C1, PRKACA, UHRF2, CD79B, KHDRBS1, CD28,
SQSTM1, PTPRJ, PDGFRB, ABI1, CCR5, STAM2, MAPK3, GRB2, FGR, BRCA1, ADAM10, FCGR3A, PTPN12, DEF6, PTK2B, EZR, PTK2, HCK, CD247, PTPRB, LIME1, PXN, BTK, PTPN11, RIN3,
CBL, GATA3, HSPD1, CD86, BCAR1, PTPRO, LARP7, PIK3R2, PDCD1, GAB1, GRAP, RAF1, DOK3, CD8A, STAT3, CD8B, NR2F2, GAB2, AXL, PTPRF, CD5, TRAF2, CD38, LAT, PI4KA,
FAM174A, CSK, SKAP1, HSP90AA1, PIK3R3, SH3BP2, SLAMF6, YWHAQ, CBLB, CD79A, SH2D1A, LCK, EPHB2, BLNK, G3BP1, HAVCR2, LAX1, UNC119, PRKCQ, SOCS3, CD3E, NEDD9, PIK3CA, MET, VAV2,
LYN, PIK3CB, WASL, YES1, ACP1
